# PMC5878997 F3

Organism: Homo sapiens
Source: Enrichr library PFOCR Pathways 2023
Set type: genes read from a pathway figure of a published paper
Resource: https://pfocr.wikipathways.org/

Genes (10):
- CDK2 (cyclin dependent kinase 2)
- DUSP6 (dual specificity phosphatase 6)
- EGF (epidermal growth factor)
- EGFR (epidermal growth factor receptor)
- GRB2 (growth factor receptor bound protein 2)
- HBD (hemoglobin subunit delta)
- SP1 (Sp1 transcription factor)
- SRC (SRC proto-oncogene, non-receptor tyrosine kinase)
- TF (transferrin)
- TRF

Study: PMC5878997
